majority die during embryonic stage
Drosophila melanogaster, FlyBase phenotype annotations (phenotypic class, or the anatomical structure affected)

A phenotype of a population that is the death of the majority of animals in that population during the embryonic stage.

Identifier: FBcv:0002037
Parent terms: is a some die during embryonic stage
Child terms with annotated genes: lethal - all die during embryonic stage (1150)
Aspect: phenotypic class
Further genes annotated only to more specific terms: 1129

Genes whose perturbation gives this phenotype (51):
- sesB (stress-sensitive B): sesB<1> PMID:24812436
- Gpat4 (Glycerol-3-phosphate acyltransferase 4): Gpat4<21> PMID:26408093
- Dhc64C (Dynein heavy chain 64C): Dhc64C<S3372C.C3375S> (maternal effect) PMID:38949648
- CG12104 (uncharacterized protein): Tox4<null> (parental effect) PMID:40347473
- Chsy (Chondroitin sulfate synthase): Chsy<2> (maternal effect, progressive) PMID:37694610
- sisRNA:4 (stable intronic sequence RNA 4): sisRNA:4<MI00051> (maternal effect) PMID:28343963
- PTPMT1 (Protein tyrosine phosphatase, mitochondrial 1): Ptpmt1<mut1> PMID:32629421
- PolQ (DNA polymerase theta): PolQ<null> PMID:27849606
- ALiX (ALG-2 interacting protein X): ALiX<f03094> (maternal effect) PMID:25635693
- Abl (Abl tyrosine kinase): Abl<4> (maternal effect) PMID:27385341
- Graf (GTPase regulator associated with FAK): Graf<CR57> (maternal effect) PMID:33835025
- nopo (no poles): nopo<5-SZ-3004> (maternal effect) PMID:24553286
- sals (sarcomere length short): sals<f07849> (recessive) PMID:38198522
- Tango1 (Transport and Golgi organization 1): Tango1<2L3443> PMID:29138315
- wrapper (wrapper): wrapper<R175> (recessive) PMID:28602954
- baf (barrier to autointegration factor): baf<gfpA13T> (maternal effect) PMID:36842139
- Dsor1 (Downstream of raf1): Dsor1<E222K> PMID:36706752
- Su(var)2-1 (Suppressor of variegation 2-1): Su(var)2-1<01> PMID:25053704
- rhea (rhea): rhea<ABS2> PMID:38662776
- L (Lobe): L<gR1> (recessive) PMID:32641295
- PDZ-GEF (PDZ domain-containing guanine nucleotide exchange factor): PDZ-GEF<k13720> PMID:17846121
- Nin (Ninein): Nin<Null> (recessive) PMID:27422905; Nin<N> PMID:27422905
- Nuak (Nuak family kinase): Nuak<K99R> PMID:37713608
- Ptr (Patched-related): Ptr<23C> PMID:36081658
- Uba5 (Ubiquitin-like activating enzyme 5): Uba5<CR00497-TG4.2> (male) PMID:38079206; Uba5<CR00497-TG4.2> (female) PMID:38079206
- ena (enabled): ena<23> PMID:21508316
- Pif1 (Pif1 DNA helicase): Pif1<167> (non-rescuable maternal effect) PMID:31537623
- Mcr (Macroglobulin complement-related): Mcr<Pex3> PMID:24496625
- DCP2 (Decapping protein 2): DCP2<del21> PMID:32007453
- cocoon (cocoon): cocoon<KO> PMID:31187122
- glob1 (globin 1): glob1<KG06649> (recessive) PMID:26426154
- raw (raw): raw<2> PMID:25710168
- ApepP (Aminopeptidase P): ApepP<EY02585> (maternal effect) PMID:27287809
- POSH (Plenty of SH3s): POSH<p327> PMID:20933214; POSH<p92> PMID:20933214
- dpr10 (defective proboscis extension response 10): dpr10<14-5> PMID:36271407
- BigH1 (Histone H1 variant BigH1): BigH1<HBH> (cold sensitive) PMID:32710625; BigH1<HHH> (cold sensitive) PMID:32710625; BigH1<BBH> (cold sensitive) PMID:32710625; 1 more
- Cow (Carrier of Wingless): Cow<5Δ> PMID:25360738
- zld (zelda): zld<CRY2> (maternal effect, recessive, conditional) PMID:30797686
- Idh3b (Isocitrate dehydrogenase 3b): Idh3b<3> (maternal effect) PMID:28104670
- Osi7 (Osiris 7): Osi7<DSRed-KO> (recessive) PMID:31006566
- dl (dorsal): dl<1> (dominant, maternal effect, heat sensitive) PMID:24009508
- olf413 (olf413): olf413<MI02014-TG4.0> PMID:38326892
- kn (knot): kn<KN4> PMID:24290980; kn<KN2> PMID:24290980
- tap (target of Poxn): tap<Gal4> PMID:27385016
- Pex5 (Peroxin 5): Pex5<MI06050> PMID:30389805
- spoon (spoonbill): spoon<mdi-1> (maternal effect) PMID:30772175
- Axn (Axin): Axn<ΔSgg.αTub84B.Tag:FLAG> (maternal effect) PMID:18561909; Axn<ΔRGS.αTub84B.Tag:FLAG> (maternal effect) PMID:18561909; Axn<ΔDIX.αTub84B.Tag:FLAG> (maternal effect) PMID:18561909; 2 more
- Cyp303a1 (Cytochrome P450 303a1): Cyp303a1<AS96> PMID:31422152; Cyp303a1<ck1> PMID:31422152
- p53 (p53): p53<B41.5> (maternal effect) PMID:35023826
- Mkp3 (Mitogen-activated protein kinase phosphatase 3): Mkp3<P2> PMID:14701731; Mkp3<P1> PMID:14701731
- galla-1 (galla-1): galla1<Δ182> (heat sensitive) PMID:25065591
